Organism: Danio rerio
Source: FishEnrichr library GO Biological Process GeneRIF Predicted zscore
Set type: genes predicted for the term from their co-expression with genes already linked to it

Genes (99):
ephb4a, sulf1, cav1, tfap2c, fras1, hmcn2, ppp2r3a, jag2b, prdm5, pals1a, ajuba, meis3, myh9a, mdka, lama1, wls, gli2b, vclb, myo18ab, smo, myo1cb, plod1a, mmp15b, pdgfra, smyhc1,
fbn3, itga5, fgfr1a, igf2bp1, cemip2, csnk1da, ephb4b, macf1a, tgfb3, fzd7a, jam3b, ep300a, rock2a, cyp2aa9, prpf8, sptan1, kdm6ba, smarcc1a, zeb1b, vangl2, gli1, plxnb2a.1, frem3, dtnba, cdon,
ewsr1a, myh10, wnt5b, mef2ca, pard6gb, alcamb, erbb2, fn1a, col4a5, hspg2, creb3l2, inppl1a, dusp6, gli2a, smyd1b, fgfr2, canx, ldb3a, cers2b, kat6a, efemp2a, hoxb1a, cdh2, epha4a, ctnna1,
sec31a, cad, foxc1a, lamb1a, akt2, boc, amotl2a, col18a1a, meis1b, scrib, ism1, notch1b, sox9a, yap1, dld, greb1, top2b, zbtb16a, col12a1b, unc45b, notch3, col4a6, col2a1b, frem1b

Gene set: basement membrane organization (GO:0071711)
